E2F6 (E2F transcription factor 6) (part 5 of 7)
Homo sapiens, UniBind robust binding sites

Method: ChIP-seq peaks with a well-placed motif match, within 1000 bases of a transcription start site; from most of the collection's experiments

Genes with a site, most supported first, continued:
ENSG00000277511 RHOT1 LNCMB1 AC005899.8 TMEM98 SPACA3 SLFN5 AC022916.1 SLFN13 ENSG00000267312 SLFN12L MMP28 TAF15 AC015849.2 CCL5 SYNRG AC243585.2 NPEPPSP1 LOC101929494 CISD3 PIP4K2B RPL23 SNORA21 LASP1 RDM1P5
PLXDC1 CDK12 STARD3 ERBB2 PGAP3 MIEN1 GRB7 SNORD124 MIR6884 THRA NR1D1 CASC3 RARA-AS1 CCR7 KRTAP2-4 ENSG00000278954 EIF1 JUP ACLY C17orf113 AC099811.5 ATP6V0A1 HSD17B1 COASY MLX
TUBG1 RETREG3 PLEKHH3 CNTNAP1 CCR10 AARSD1 RND2 ENSG00000267340 LOC124904138 ARL4D WHSC1L2P SOST DUSP3 ENSG00000267166 AC007993.2 ENSG00000261514 TMEM101 LSM12 HDAC5 HROB ATXN7L3 LOC124904009 FZD2 MEIOC CCDC43
ENSG00000279879 EFTUD2 DNAAF19 PLCD3 HEXIM2 ENSG00000224505 ENSG00000264070 WNT9B ENSG00000262879 CDC27 EFCAB13 ENSG00000263293 NPEPPS TBKBP1 TBX21 OSBPL7 SP6 HOXB4 MIR10A HOXB-AS4 ENSG00000244649 LINC03057 UBE2Z ENSG00000248278 SNF8
ENSG00000289021 AC091133.3 RNU6-826P NGFR KAT7 ITGA3 PICART1 PPP1R9B XYLT2 MRPL27 EME1 ANKRD40 LUC7L3 WFIKKN2 SPAG9 NME1-NME2 NME1 SCPEP1 ENSG00000286732 MRPS23 SRSF1 ENSG00000266086 ENSG00000279069 DYNLL2 DYNLL2-DT
TSPOAP1 RNF43 ENSG00000289147 SEPTIN4 ENSG00000290039 SKA2 PRR11 SMG8 GDPD1 YPEL2 CLTC AC091271.1 RNFT1 RNFT1-DT CHCT1 BCAS3 LINC02875 NACA2 BRIP1 INTS2 MED13 ENSG00000289293 TLK2 AC005972.3 KCNH6
MAP3K3 PSMC5 FTSJ3 LRRC37A3 RGS9 CEP112 PSMD12 PITPNC1 RPL17P41 C17orf58 LRRC37A16P AMZ2 AC005332.4 ENSG00000290793 AC005332.1 ARSG ENSG00000265469 MGC16275 GPRC5C RAB37 NHERF1 ENSG00000266036 MIR3615 HID1 CDR2L
SLC16A5 ARMC7 TMEM94 SMIM5 GALK1 UNC13D MRPL38 SRP68 UBALD2 AANAT UBE2O RHBDF2 MGAT5B TMC6 IL40 SYNGR2 PGS1 ENGASE AC100791.2 ENSG00000262772 ENSG00000289689 EIF4A3 ENSG00000279259 CHMP6 AC127496.5
BAIAP2 BAIAP2-DT ENSG00000289913 MIR4740 AC110285.4 P4HB NPB PCYT2 SIRT7 MAFG-AS1 NOTUM CENPX AC132872.2 SECTM1 HEXD OGFOD3 FN3K MIR8078 ROCK1P1 CETN1 CLUL1 ENSG00000266575 NDC80 METTL4 ENSG00000177337
DLGAP1-AS6 AKAIN1 ENSG00000285575 AP001496.2 ENSG00000264575 LINC00668 ENSG00000225212 TWSG1 TWSG1-DT AP001033.3 PPP4R1 ENSG00000263627 VAPA APCDD1 ENSG00000267165 CIDEA ENSG00000289550 AP005264.1 RNU6-170P CEP76 LDLRAD4 MC5R GREB1L MIB1 CABLES1
AC011731.1 RIOK3 LAMA3 KCTD1 AC090206.1 RNF125 ENSG00000263917 INO80C ENSG00000267140 ENSG00000289891 RPRD1A ENSG00000267404 PIK3C3 SETBP1 HAUS1 IER3IP1 ENSG00000267228 RPL17-C18orf32 RPL17 SNORD58B LIPG FECH NARS1 ATP8B1 PMAIP1
DSEL DSEL-AS1 SOCS6 TSHZ1 ZNF516-DT ENSG00000266256 ENSG00000266844 MBP AC123786.3 AC044873.1 ENSG00000279397 CTDP1 CTDP1-DT AC068473.5 ADNP2 PARD6G CDC34 FSTL3 PALM PLPPR3 PRTN3 POLR2E EFNA2 RPS15P9 AC005329.3
GAMT APC2 ADAMTSL5 ATP8B3 ABHD17A BTBD2 ENSG00000275468 AP3D1 SPPL2B LSM7 AC092068.3 AC006538.4 ZNF554 ENSG00000267063 TLE6 TLE2 TLE5 GNA11 CELF5 HMG20B CACTIN PIP5K1C NMRK2 ENSG00000289254 YJU2
ENSG00000280247 STAP2 SH3GL1 AC011498.1 HDGFL2 PLIN5 SEMA6B DPP9 FEM1A AC005523.1 KDM4B ENSG00000267299 ALKBH7 KHSRP SLC25A23 RPL7P50 GPR108 MIR6791 SH2D3A VAV1 ZNF358 XAB2 PET100 ENSG00000268400 RETN
CLEC4GP1 AC010336.3 ENSG00000269153 CTXN1 ENSG00000269139 TIMM44 AC010336.8 FBN3 ENSG00000167774 RPS28 NDUFA7 RAB11B RAB11B-AS1 ZNF414 ACTL9 ZNF699 ENSG00000283108 ZNF266 ENSG00000287275 ZNF121 ZNF562 ENSG00000291231 ENSG00000266950 LOC124900430 RPL10P15
SHFL PPAN PPAN-P2RY11 EIF3G KEAP1 S1PR5 ATG4D SLC44A2 DNM2 MIR638 CARM1 SMARCA4 LDLR PLPPR2 MIR7974 ELOF1 ACP5 ZNF627 ZNF833P ZNF491 AC008543.5 ZNF440 ZNF69 ZNF433-AS1 ZNF433
ZNF20 ZNF44 ZNF799 ENSG00000268744 ZNF443 ENSG00000268870 ENSG00000196826 ZNF564 ENSG00000269242 WDR83OS ENSG00000269590 GET3 JUNB AC018761.2 MAST1 KLF1 LYL1 TRMT1 NACC1 STX10 MRI1 ENSG00000141858 PRKACA LOC124904642 ADGRL1
ENSG00000267147 ADGRE5 DDX39A PTGER1 NDUFB7 ADGRE3 ZNF333 EPHX3 AC005785.1 AKAP8 AKAP8L FAM32A KLF2 AC008764.7 SIN3B F2RL3 MYO9B HAUS8 NR2F6 TMEM221 AC010319.5 SLC27A1 FCHO1 CCDC124 KCNN1
ENSG00000273654 MAST3 IFI30 MPV17L2 PGPEP1 MIR3189 KXD1 TMEM59L GDF1 CERS1 ENSG00000064489 RFXANK BORCS8 ATP13A1 ZNF101 ZNF14 ENSG00000266904 ZNF56P ENSG00000267383 ZNF66 ZNF430 ZNF728 AC074135.1 ENSG00000269471 AC005307.1
UQCRFS1 UQCRFS1-DT VSTM2B VSTM2B-DT ZNF536 AC005597.1 TDRD12 AC008736.2 GPATCH1 ENSG00000289378 AC008738.1 LRP3 KCTD15 AC010504.1 PDCD2L UBA2 LOC124904695 ZNF181 AC020910.5 ZNF599 ENSG00000267767 ZNF30 ENSG00000270876 GRAMD1A ENSG00000288942
USF2 HAMP ENSG00000289845 DMKN RBM42 COX6B1 KMT2B LIN37 HSPB6 ARHGAP33 TEX14BP ENSG00000280194 CAPNS1 ENSG00000267142 ZNF566 ZNF566-AS1 ZNF527 ZNF607 ENSG00000267552 C19orf33 YIF1B PSMD8 GGN SPRED3 AC022144.1
ECH1 SIRT2 NFKBIB SARS2 MRPS12 ACP7 SYCN ENSG00000268510 LRFN1 PAF1 MED29 ZFP36 PLEKHG2 RPS16 DYRK1B ZNF546 ZNF780B ZNF780A AC005614.1 ENSG00000269749 AKT2 PLD3 C19orf47 SERTAD1 AC010271.2
SERTAD3-AS1 B3GNT8 DMAC2 PCAT19 AC243960.3 ENSG00000289298 RPS19 ARHGEF1 ERFL ZNF526 GSK3A ENSG00000279539 ERF ENSG00000268643 TMEM145 PSG6 TEX101 PHLDB3 ETHE1 XRCC1 ZNF576 IRGQ SRRM5 ZNF283 AC006213.2
ENSG00000267191 ZNF155 ZNF227 ZNF235 ENSG00000267173 ZNF285 ENSG00000267188 ZNF229 BCAM NECTIN2 TOMM40 ENSG00000267282 APOC1 RELB NKPD1 TRAPPC6A MARK4 FOSB RTN2 MIR330 ENSG00000279407 FBXO46 DMWD CCDC61 IGFL4
PTGIR PRKD2 HNRNPMP2 AP2S1 ARHGAP35 TMEM160 SAE1 BBC3 CCDC9 AC008532.1 INAFM1 MEIS3 KPTN ENSG00000268061 NAPA EMP3 SYNGR4 GRWD1 CYTH2 LOC105372430 RPL18 PPP1R15A TULP2 DHDH BAX
GYS1 RUVBL2 SAXO3 CGB2 CGB7 ENSG00000283251 KCNA7 LIN7B TRPM4 CD37 AC011450.1 DKKL1 SLC17A7 FLT3LG ENSG00000273189 RPS11 SNORD35B PRRG2 NOSIP PRMT1 AC011495.3 CPT1C AP2A1 MED25 IL4I1
ATF5 IZUMO2 MYH14 ENSG00000142539 MYBPC2 LRRC4B SYT3 AC008750.5 SIGLEC6 ENSG00000269388 LINC01530 HAS1 ZNF350 ZNF615 ZNF432 AC011468.5 ZNF480 ZNF880 ZNF528 ZNF528-AS1 ZNF534 ZNF28 ZNF468 ZNF888 ENSG00000269646
ZNF702P ZNF677 BIRC8 ENSG00000290987 ZNF845 ZNF761 TPM3P9 DPRX AC008753.2 PRKCG MBOAT7 TSEN34 ENSG00000224579 TTYH1 LENG8 LENG8-AS1 LENG9 NCR1 NLRP7 GP6 AC010327.8 PTPRH AC010327.5 AC010327.7 BRSK1
AC020922.4 IL11 TMEM190 ENSG00000279063 SBK3 ZNF865 CCDC106 ENSG00000279959 ZSCAN5A ZSCAN5A-AS1 AC006116.9 ZNF542P ZNF583 ZIM2-AS1 AURKC ZNF805 ZNF547 TRAPPC2B ENSG00000268133 ZNF548 ENSG00000269533 ZNF17 ZNF550 ZNF416 ZIK1
ZNF530 ZNF211 TPRG1LP1 ZNF154 ZNF671 ZNF776 ZNF552 ENSG00000268750 ZNF587B ZNF587 ZNF814 ZNF256 ZNF606 ZNF606-AS1 ENSG00000268660 ZSCAN22 LOC105372480 ZNF497 ENSG00000252211 ENSG00000268230 ENSG00000269054 RPS5 MIR4754 ZNF446 AC012313.7
RN7SL525P UBE2M MZF1 RPL23AP79 SNTG2-AS1 AC019118.2 RPS7 LOC124907726 COLEC11 AC010907.2 RSAD2 CMPK2 RNF144A ENSG00000236008 AC093904.1 ASAP2 AC104794.5 ROCK2 LOC105373429 CDK8P1 NTSR2 ENSG00000290030 LRATD1 LOC105373440 MYCN
MYCNOS MIR4757 TTC32 ENSG00000271991 AC012065.3 AC012506.2 ATAD2B WDCP TP53I3 ENSG00000276087 ASXL2 KIF3C OST4 UCN MPV17 GTF3C2 GTF3C2-AS2 EIF2B4 KRTCAP3 CCDC121 GPN1 LOC105374378 RNA5SP89 WDR43 CLIP4
ENSG00000235997 LCLAT1 EHD3 DPY30 ENSG00000288937 YIPF4 RASGRP3 ENSG00000119812 SULT6B1 CEBPZOS CYP1B1 LINC02613 ENSG00000271443 GALM DHX57 MORN2 AC009413.2 AC010883.3 LINC01126 C1GALT1C1L PREPL CAMKMT SIX2 KCNK12 PSME4
TSPYL6 EML6 RPS27A CLHC1 PNPT1 EFEMP1 CCDC85A ENSG00000233723 FAM161A ENSG00000289247 COMMD1 B3GNT2 PELI1 LGALSL ENSG00000223935 AFTPH ENSG00000260101 ENSG00000226756 SPRED2 MEIS1 PNO1 DNAAF10 PPP3R1-AS1 NFU1 AAK1
ANXA4 SNRNP27 MXD1 PCYOX1 LINC01143 VAX2 ATP6V1B1-AS1 DYSF ENSG00000289327 EXOC6B PRADC1 CCT7 EGR4 ENSG00000204872 TPRKB DUSP11 DGUOK-AS1 ENSG00000257800 MOB1A WDR54 ENSG00000159239 RTKN INO80B INO80B-WBP1 WBP1
MOGS AC005041.5 AC005041.3 SEMA4F ENSG00000230477 ENSG00000182814 SUCLG1 ENSG00000289076 RETSAT ELMOD3 SH2D6 AC062037.3 GGCX VAMP8 ST3GAL5 ENSG00000232504 KDM3A CHMP3 RNU2-63P LOC105374852 IGKC ZNF892 ENSG00000289370 NEURL3 SEMA4C
AC092636.1 ANKRD36B AC079447.1 C2orf15 MITD1 MRPL30 NPAS2 CNOT11 IL1R1 SLC9A2 SLC67A2 TMEM182 ENSG00000234177 ENSG00000233639 TGFBRAP1 RANBP2 SEPTIN10 SOWAHC MALL BUB1 LOC105373554 AC017002.6 MERTK ZC3H8 TTL
NT5DC4 CKAP2L PAX8-AS1 ENSG00000225398 PGM5P4-AS1 MIR1302-3 ENSG00000287165 WASH2P ENSG00000226856 GLI2 RNU4ATAC ENSG00000265451 BIN1 AC068282.2 GPR17 NOC2LP1 ARHGEF4 ARHGEF4-AS1 ENSG00000214077 ENSG00000204434 CDRT15P3 ENSG00000226886 MGAT5 TMEM163 ENSG00000287463
ENSG00000289974 QTMAN-AS1 ENSG00000273537 ENSG00000277444 KIF5C LYPD6B LOC105373682 NMI FMNL2 GALNT5 UPP2 ACVR1 MARCHF7 AC009961.1 IFIH1 GCA COBLL1 PPIG UBR3 TLK1 DYNC1I2 METAP1D ENSG00000289296 OLA1 CIRSR
SCRN3 AC010894.3 ENSG00000279884 ATF2 MIR933 AC096649.1 ATP5MC3 EVX2 HOXD13 HOXD10 ENSG00000226363 HOXD1 HAGLR MIR7704 MTX2 LINC01116 LINC01117 PDE11A PLEKHA3 SESTD1 UBE2E3 ENSG00000236153 ITGA4 DNAJC10 ZNF804A
LOC105373780 FSIP2 ENSG00000226747 ENSG00000224063 ENSG00000226553 MYO1B MYO1B-AS1 ENSG00000235218 SLC39A10 DNAH7 HECW2 CCDC150 ENSG00000282836 TYW5 MAIP1 NDUFB3 HYCC2 AC007283.1 STRADB TRAK2 AC064836.3 CYP20A1 ENSG00000289294 INO80D ENSG00000227946
NDUFS1 EEF1B2 ENSG00000277502 CREB1 ENSG00000223725 PIKFYVE RPE FN1 ENSG00000230695 ARPC2 TMBIM1 AC021016.3 CDK5R2 MIR3131 ANKZF1 ATG9A STK16 DNAJB2 DNPEP DNPEP-AS1 STK11IP LOC124908064 EPHA4 AC079834.2 CT75
FARSB MOGAT1 ACSL3 AP1S3 MRPL44 SERPINE2 FAM124B IRS1 AC010735.2 AGFG1 MIR5703 SP100 ITM2C ENSG00000230385 ENSG00000235013 ENSG00000289018 MIR1244-1 PDE6D CHRNG SNORC DGKD HJURP MSL3P1 GBX2-AS1 ENSG00000279484
MIR4441 NDUFA10 CAPN10 CAPN10-DT MTERF4 ENSG00000289253 AC114730.1 PDCD1 LINC03100 ENSG00000291147 RSPO4 SIRPA AL117335.1 ENSG00000226644 ENSG00000286022 AL121899.4 SNRPB NOP56 MIR1292 PTPRA ATRN HSPA12B ENSG00000274949 MAVS RNF24
RASSF2 TMEM230 SHLD1 SYNCRIPP1 PLCB4 TASP1 KIF16B ENSG00000273998 DZANK1 POLR3F SEC23B NAA20 CFAP61 CRNKL1 XRN2 AL117332.1 NKX2-2 FOXA2 CD93 ENSG00000279164 ENSG00000234832 CST3 LOC284798 ENSG00000279322 ENSG00000175170
FRG1CP ENSG00000291100 ENSG00000282870 ENSG00000282995 FRG1BP ENSG00000277112 ENSG00000290900 RNA5SP528 ID1 DUSP15 POFUT1 PLAGL2 COMMD7 ENSG00000285382 DNMT3B NECAB3 AL121906.1 PXMP4 EIF2S2 DYNLRB1 GGT7 ACSS2 MIR1289-1 CPNE1 RBM12
SCAND1 NORAD DLGAP4-AS1 MROH8 RPN2 SNORA71D DHX35 ENSG00000261431 AL023803.3 MAFB CHD6 GTSF1L AL118522.1 PIGT ZNF335 SLC12A5 SLC12A5-AS1 ELMO2 ZNF334 ENSG00000289895 NCOA3 DDX27 PTGIS RN7SL672P BCAS4
ENSG00000231703 ENSG00000235415 CYP24A1 PFDN4 AL133232.1 AL157414.1 SPO11 ENSG00000218018 PMEPA1 NKILA ANKRD60 LINC01711 GNAS-AS1 PRELID3B ENSG00000228340 PSMA7 SS18L1 HRH3 LAMA5 RPS21 RPS21-DT ENSG00000275437 GATA5 LOC105376995 MIR133A2
AL357033.1 COL9A3 TCFL5 MIR124-3 NKAIN4 ARFGAP1 HELZ2 ENSG00000273154 SLC2A4RG ZBTB46 MIR1914 SOX18 AL355803.1 PCMTD2 LINC01667 ANKRD20A11P ABCC13 NRIP1 JAM2 HEMK2 USP16 AF129075.2 SOD1 ENSG00000234509 URB1
ENSG00000256073 OLIG2 ENSG00000223799 IL10RB IFNGR2 ENSG00000289939 TMEM50B SON ITSN1 CRYZL1 SETD4 ENSG00000236677 CBR1 ENSG00000289001 SIM2 DSCR9 KCNJ6 LOC124900473 SLC37A1 AP001625.2 PDE9A NDUFV3 AP001053.1 CSTB RRP1
ENSG00000288593 AP001062.1 CFAP410 AP001062.2 AP001063.1 LINC00163 PICSAR POFUT2 ENSG00000223768 ENSG00000288842 ENSG00000289448 MTCO1P3 MIR6815 LINC01694 ENSG00000205424 LOC101928796 AP001476.1 FTCD MCM3AP YBEY DIP2A ENSG00000289421 ENSG00000283023 AP000547.3 TPTEP1
TMEM121B LINC01664 BCL2L13 BID ENSG00000281548 GNB1L RTL10 ENSG00000289960 TXNRD2 MIR3618 MIR1306 ZDHHC8 LINC00896 PRODHLP MED15 AC007731.3 TMEM191A LZTR1 AC002470.1 P2RX6 ENSG00000284130 UBE2L3 ENSG00000284630 PPIL2 AP000553.9
YPEL1 ENSG00000289564 AC245452.5 PRAME PRAME-AS GNAZ BCR BCRP8 ENSG00000234928 CHCHD10 SNRPD3 GUCD1 GGT1 ENSG00000237601 LRP5L CRYBB2P1 ASPHD2 ENSG00000226912 MIAT ENSG00000278404 Z99774.1 MIATNB ENSG00000275942 ENSG00000276991 ENSG00000289489
KREMEN1 THOC5 ZMAT5 UQCR10 AC004882.3 ASCC2 TBC1D10A SF3A1 CCDC157 ENSG00000225774 TCN2 DUSP18 INPP5J RNF185 MIR3928 EIF4ENIF1 AL096701.4 CPSF1P1 TOM1 AL008635.1 Z82244.1 MYH9 MYH9-DT KCTD17 ENSG00000235237
RAC2 MFNG SH3BP1 ENSG00000285304 ENSG00000100101 NOL12 GCAT POLR2F-AS1 TPTEP2-CSNK1E ENSG00000291015 TOMM22 ENSG00000228274 LOC124905119 SYNGR1 MIEF1 TMA7B ENSG00000213857 EP300 MIR1281 RANGAP1 PMM1 ENSG00000184068 SMDT1 NDUFA6 AL021878.2
ENSG00000227370 LINC01639 PRR5 PRR5-ARHGAP8 PHF21B AL008718.2 SMC1B RIBC2 FBLN1 ENSG00000197182 TBC1D22A TRCR1 MLC1 PLXNB2 DENND6B SBF1 SYCE3 ARSA ENSG00000289244 OXTR THUMPD3 AC026191.1 MTMR14 OGG1 CAMK1
IL17RC ENSG00000288550 BRK1 IRAK2 SEC13 ENSG00000224771 SLC6A11 ATG7 RAF1 TMEM40 RPL32 NUP210 HDAC11 HDAC11-AS1 WNT7A FGD5P1 LINC01267 AC090952.2 EAF1 METTL6 HACL1 AC090945.1 SATB1 ENSG00000228956 ENSG00000287069
ENSG00000223791 ENSG00000265028 ENSG00000272554 AZI2 ZCWPW2 ENSG00000283563 TGFBR2 CMTM6 DYNC1LI1 CNOT10 GLB1 TMPPE PDCD6IP PDCD6IP-DT DCLK3 ENSG00000236165 GOLGA4-AS1 ITGA9 ENSG00000290076 PLCD1 XYLB ACVR2B-AS1 SCN5A ENSG00000284669 CSRNP1
AC092053.2 MYRIP EIF1B ENTPD3-AS1 ENTPD3 ENSG00000223797 ZNF619 ZNF621 AC018358.1 NKTR CCDC13 HIGD1A ENSG00000280571 ZNF662 ZNF852 ZNF35 ENSG00000236869 TMEM158 LARS2 LIMD1 FYCO1 ENSG00000288717 ENSG00000226933 ENSG00000288718 ENSG00000188086
PRSS43P ELP6 CDC25A NCKIPSD IP6K2 PRKAR2A PRKAR2A-AS1 MIR191 QARS1 CCDC71 RNF123 MST1 MST1R AC105935.1 SEMA3F SEMA3F-AS1 SLC38A3 SEMA3B TUSC2 NPRL2 CYB561D2 ENSG00000272104 HEMK1 PARP3 RRP9
ACY1 RPL29 TWF2 GLYCTK SEMA3G NT5DC2 UQCC5 STIMATE STIMATE-MUSTN1 CCDC66 AC097358.2 ARF4 ENSG00000272146 DENND6A DENND6A-DT KCTD6 AC116036.2 CFAP20DC ENSG00000243295 THOC7 PSMD6 MAGI1 SLC25A26 ARL6IP5 SAMMSON
ENSG00000270562 EIF4E3 LINC00870 SHQ1 RNU2-64P ROBO2 CADM2 CHMP2B MIR4795 ZNF654 ARL13B ENSG00000234629 LINC00879 ARL6 AC026100.1 CLDND1 CLDND1-AS1 TBC1D23 AC129803.1 TOMM70 LNP1 TRMT10C PCNP NXPE3 BBX
C3orf52 RMP64 NEPRO-AS1 SPICE1 ENSG00000285943 NAA50 ATP6V1A GRAMD1C QTRT2 CCDC191 AC092468.1 IGSF11 ARHGAP31 ARHGAP31-AS1 TIMMDC1 ENSG00000272662 GSK3B GSK3B-DT STXBP5L AC072026.2 POLQ GOLGB1 ENSG00000288868 PARP14 MYLK
SNX4 ENSG00000241439 ALG1L1P CHST13 ENSG00000288769 MIR6825 MIR7976 KBTBD12 RAB7A CFAP92 RAB43 COL6A6 NUDT16L2P NUDT16-DT NUDT16 CPNE4 DNAJC13 TMEM108 AC080128.2 ENSG00000240006 PCCB DBR1 ARMC8 ESYT3 CEP70
FOXL2 FOXL2NB BPESC1 COPB2 COPB2-DT LRRC78P XRN1 PLOD2 PLSCR2 ENSG00000242440 ENSG00000243347 HPS3 TM4SF1-AS1 COMMD2 TSC22D2 SELENOT MED12L P2RY1 DHX36 MME SLC33A1 ENSG00000284952 LOC105374174 GMPS LINC00886
ENSG00000240875 GFM1 MFSD1 AC080013.5 C3orf80 IL12A-AS1 B3GALNT1 ZBBX SERPINI1 MYNN LRRC34 LRRIQ4 SEC62 FHL1P1 SKIL PLD1 LINC02068 NCEH1 AC108667.2 RPL8P4 ZMAT3 PIK3CA KCNMB3 ACTL6A USP13
CCDC39-AS1 CCDC39 AC083801.2 DCUN1D1 MCCC1 SNHG33 KLHL24 PARL RPSAP31 ENSG00000283765 EIF2B5 ENSG00000272721 DVL3 AP2M1 MIR1224 PSMD2 FAM131A SENP2 ST6GAL1 BCL6-AS1 ENSG00000290021 BCL6 ENSG00000289331 FLJ42393 CCDC50
UTS2B ENSG00000223812 FGF12-AS2 OPA1 EEF1A1P23 ENSG00000286624 AC069421.3 ENSG00000229155 ENSG00000225742 RNU6-1101P ENSG00000224614 ENSG00000289747 ENSG00000260261 ENSG00000290762 UBXN7-AS1 NAA50P2 NRROS ENSG00000288990 PIGX CEP19 PAK2 SENP5 ENSG00000289446 AC128709.1 ENSG00000290937
ZNF718 ZNF876P PIGG PDE6B PCGF3 IDUA SLC26A1 MAEA AC147067.1 ZFYVE28 CFAP99 ADD1 HTT HTT-AS LRPAP1 NSG1 WFS1 BLOC1S4 ENSG00000287331 AC097382.3 ENSG00000284636 FAM86KP RAF1P1 RAB28 ENSG00000250634
LAP3 MED28 MED28-DT LCORL SLIT2 CCDC149 ZCCHC4 SMIM20 TBC1D19 ENSG00000288940 LINC02506 ARAP2 ARAP2-AS1 NWD2 PGCKA1 TBC1D1 KLHL5 WDR19 ENSG00000249207 LIAS RPL9 UBE2K RHOH APBB2 KCTD8
GABRA2 ENSG00000249330 NIPAL1 CNGA1 OCIAD1 CHIC2 ENSG00000287534 TMEM165 SRD5A3-AS1 EXOC1-AS1 AASDH ENSG00000269921 ENSG00000285711 EPHA5 EPHA5-AS1 UTP3 AC009570.1 ANKRD17 ANKRD17-DT RASSF6 CXCL1 CXCL3 CXCL2 ENSG00000289241 RCHY1
THAP6 USO1 SDAD1 AC107072.1 ENSG00000233860 CCNI ENSG00000289496 CCNG2 ENSG00000289379 BMP2K BMP2K-DT NAA11 ENSG00000284516 SCD5 LIN54 PLAC8 COQ2 HPSE ABRAXAS1 GPAT3 RN7SL552P WDFY3 WDFY3-AS2 MAPK10 PTPN13
NUDT9 AC131944.1 HERC6 FAM13A AC097520.2 ATOH1 BMPR1B ENSG00000249599 STPG2 METAP1 ADH5 LOC100507053 LAMTOR3 PPP3CA PPP3CA-DT ENSG00000248161 MANBA HADH RPL34-DT RPL34 ETNPPL SEC24B SEC24B-AS1 CASP6 GAR1
GAR1-DT EGF NEUROG2 ZGRF1 LARP7 METTL14 METTL14-DT ARLN BLTP1 AC053545.1 BBS12 ENSG00000224786 ANKRD50 SLC25A31 LOC101927259 PCDH10 PCDH10-DT PES1P1 AC015631.1 RAB33B RAB33B-AS1 SCOC ENSG00000196951 TBC1D9 ENSG00000273472
NOAZFP SMARCA5 ENSG00000249741 OTUD4 MIR7849 POU4F2 SH3D19 GATB MIR4453HG MIR4453 TMEM154 TLR2P1 RNF175 SFRP2 LRAT GUCY1B1 CTSO ENSG00000249819 NUDT19P5 LOC101928007 TKTL2 TRIM61 MSMO1 SH3RF1 GALNT7
SPATA4 DCTD TRAPPC11 RWDD4 ENSG00000249096 LOC124900589 AC099343.2 AC084871.1 ENSG00000286256 HELT SLC25A4 CFAP97 PDLIM3 FAM149A RNA5SP174 AHRR LOC100310782 CEP72 ENSG00000249650 BRD9 TRIP13 LOC124900931 AC122719.2 TERLR1 SLC6A3
IRX4 ENSG00000249116 LOC124901165 AC126768.3 ICE1-DT ICE1 LINC01018 LINC02236 SEMA5A SNHG18 CCT5 ATPSCKMT ROPN1L ENSG00000250600 MIR6131 ENSG00000250106 LINC01194 LOC105374655 DNAH5 OTULIN OTULIN-DT ZNF622 ENSG00000289112 ADAMTS12 AC025754.1
SLC1A3 NIPBL-DT NIPBL WDR70 EGFLAM-AS4 MIR3650 AC034222.2 GHR CCDC152 AC008875.3 ENSG00000286656 ENSG00000289206 ANXA2R-AS1 C5orf34 AC114956.1 ISL1 ISL1-DT FST LOC124900976 CDC20B MIR449C MTREX DHX29 PLPP1 DDX4
AC008937.1 MIER3 ERCC8 NDUFAF2 SMIM15 ENSG00000251279 ADAMTS6 ERBIN ENSG00000248884 MCCC2 MAP1B ENSG00000285804 PTCD2 LOC340090 FOXD1 ENSG00000251604 ANKRA2 UTP15 NSA2 GFM2 HMGCR AC008897.2 POC5 F2RL1 S100Z
AP3B1 SCAMP1 SCAMP1-AS1 ARSB TENT2 ZCCHC9 CKMT2-AS1 SSBP2 RPS23 CCNH ENSG00000285190 MEF2C-AS2 LYSMD3 ADGRV1 NR2F1-AS1 MIR2277 AC008840.1 ELL2 AC104123.1 PCSK1 ERAP1 RIOK2 AC008883.3 LOC100289230 ST8SIA4
ENSG00000289912 SLCO6A1 FER APC MCC TMED7 TMED7-TICAM2 SEMA6A SEMA6A-AS2 DTWD2 SRFBP1 PPIC ENSG00000249996 CEP120 CSNK1G3 ENSG00000288766 CHSY3 ENSG00000251680 AC063976.1 SLC22A4 LINC02863 IL4 AFF4 AFF4-DT ZCCHC10
ENSG00000287054 XTBD1 ENSG00000280420 DDX46 TXNDC15 PITX1 AC008406.3 AC008406.1 DCANP1 SPOCK1 HNRNPA0 PKD2L2 ENSG00000250159 FAM13B ENSG00000246323 BRD8 KIF20A CDC23 GFRA3 ENSG00000120709 KDM3B CTNNA1 CTNNA1-AS1 SIL1 ENSG00000280987
SNHG4 SPATA24 SRA1 IK NDUFA2 MIR3655 WDR55 PCDHAC1 TAF7 ENSG00000288095 PCDHGA8 AC005618.2 FCHSD1 ARAP3 ENSG00000289478 PCDH1 RNF14 ADRB2 MIR145 MIR378A ENSG00000254333 MYOZ3 ENSG00000250309 TNIP1 ENSG00000289970
SLC36A1 SPARC CLMAT3 CYFIP2 ENSG00000253653 ADAM19 ENSG00000253798 ENSG00000290601 CLINT1 EBF1 LINC02202 RNF145 AC134043.2 UBLCP1 ENSG00000288764 FABP6 PTTG1 CCNG1 ENSG00000254186 WWC1 PANK3 LINC01366 ENSG00000288615 KCNIP1 KCNIP1-AS1
FGF18 FBXW11 ENSG00000288799 STK10 SH3PXD2B DUSP1 SNORA74B BNIP1 ENSG00000253172 STC2 LINC01485 C5orf47 NSG2 CEP192P1 AC139493.2 KIAA1191 TSPAN17 UNC5A DBN1 DOK3 TMED9 CLK4 AACSP1 HMGB3P22 SQSTM1
TBC1D9B MAPK9-DT LINC00847 HEIH AC008443.4 RACK1 SNORD95 AC008443.3 ENSG00000218027 BPHL AL138831.2 ENSG00000288904 ENSG00000216307 ENSG00000237716 PPP1R3G FARS2 LYRM4 ENSG00000279368 LOC105374901 ENSG00000288860 AL158817.1 EEF1E1 LOC105374910 ENSG00000265818 AL359378.1
TFAP2A-AS2 TMEM14C SYCP2L HIVEP1 RNF182 ENSG00000285639 AL353152.2 JARID2-AS1 KIF13A TPMT KDM1B SOX4 AL512380.2 LOC105374971 NRSN1 KIAA0319 ENSG00000262400 H2BC1 H2AC1 H3C2 H2AC4 ENSG00000289117 ENSG00000283064 H4C5 H2BC8
H2AC8 H1-3 H2BC9 H3C9P BTN3A2 BTN1A1 HCG11 ABT1 ZNF322 H4C9 ENSG00000290032 ENSG00000290009 ZNF391 LINC01012 LOC100131289 H3C10 H4C12 H2AC16 H1-5 ZKSCAN4 PGBD1 ZSCAN31 ENSG00000289467 ENSG00000290051 ZSCAN23
HCG15 ZNF311 OR2W1-AS1 AL645939.4 AL645939.5 PPP1R11 ENSG00000270604 AL662873.1 HLA-E LINC02569 ABCF1 ENSG00000290047 C6orf136 PPP1R18 NRM MUCL3 ENSG00000229836 MICA-AS1 MICB-DT NFKBIL1 ATP6V1G2 LSM2 EHMT2 PRRT1 PPT2
PPT2-EGFL8 LOC100507547 ENSG00000285085 TAP2 ENSG00000250264 PSMB8-AS1 PSMB8 RNY4P10 B3GALT4 TAPBP DAXX CUTA BAK1 ENSG00000287089 ENSG00000288879 SMIM29 SMIM29-AS1 ILRUN ILRUN-AS1 ANKS1A RPL10A TEAD3 CPNE5 PPIL1 MDGA1
BTBD9 SAYSD1 DAAM2 ENSG00000237947 TOMM6 TBCC BICRAL RPL7L1 PEX6 CUL7 PTK7 CUL9 DNPH1 TTBK1 ABCC10 YIPF3 AL136131.3 AARS2 CENPQ MMUT CILK1 ENSG00000231441 ZNF451 ENSG00000227706 AL713998.4
AL606923.2 LOC127898563 COL9A1 ENSG00000237643 KCNQ5 ENSG00000285844 KCNQ5-AS1 ENSG00000290002 MTO1 SLC17A5 COX7A2 SENP6 IRAK1BP1 PHIP AL356776.2 IBTK UBE3D PGM3 RWDD2A TBX18 ENSG00000111850 SLC35A1 RRAGD LYRM2 CASP8AP2
RN7SKP110 MMS22L MIR2113HG FAXC COQ3 CRYBG1 RTN4IP1 QRSL1 CD24 SOBP NR2E1 ARMC2 CD164 AL359711.2 ENSG00000289198 CALHM6 KPNA5 NUS1 ENSG00000289372 SLC35F1 TBC1D32 SERINC1 ENSG00000279114 HDDC2 HEY2-AS1
TRMT11 CENPW L3MBTL3 STX7 LOC128092253 MTFR2 PEX7 ARFGEF3 LOC124900217 LOC102723690 ENSG00000288714 ADGRG6 FUCA2 ENSG00000257065 ENSG00000276680 EPM2A AL023806.1 SHPRH ENSG00000228283 AL138916.1 AL033504.1 TAB2 RAET1L ULBP3 ZBTB2
ENSG00000220745 CNKSR3 LOC101928868 LOC115308161 LOC124901449 FNDC1 MRPL18 MAP3K4 MAP3K4-AS1 DKFZp451B082 LOC124901499 C6orf118 LOC107986669 ENSG00000231654 MIR3939 ENSG00000146521 AL009178.3 LINC01558 FRMD1 BX322234.2 AL354892.2 DLL1 PSMB1 TBP PDCD2
PRKAR1B-AS1 AC073957.1 GPR146 GPER1 ELFN1-AS1 MAD1L1 BRAT1 IQCE GNA12 RN7SKP130 CARD11 AC072054.1 RADIL RBAK RBAK-RBAKDN ENSG00000188365 AC093620.1 ENSG00000290091 LINC02983 AC006483.2 FSCN1 ENSG00000235944 ENSG00000291099 EIF2AK1 AC004895.1
USP42 FAM220A SMIM10L3 INTS15 LOC124901582 CCZ1B MIOS ENSG00000272894 ENSG00000233108 COXFA4 AC007029.1 PHF14 TMEM106B SNX13 ENSG00000279048 ENSG00000280340 LINC01162 SP4 ENSG00000290069 DNAH11 IL6 HYCC1 MALSU1 TRA2A FAM221A
AC006026.3 SPMIP4 MIR148A AC010719.1 SNX10 HOXA11-AS TAX1BP1 TAX1BP1-AS1 SCRN1 MTURN LOC105375216 GARS1 ENSG00000196295 MINDY4 NT5C3A ENSG00000287249 TBX20 ENSG00000289335 HERPUD2 HERPUD2-AS1 ENSG00000270889 ENSG00000234457 ELMO1 ENSG00000188185 LOC100422519
ENSG00000233225 MPLKIP SUGCT GLI3 LINC01448 POLR2J4 ENSG00000273432 ENSG00000290872 ZMIZ2 SNHG15 FASTKD4 TNS3 COBL SEC61G SEC61G-DT ENSG00000223475 CHCHD2 ENSG00000282381 CCT6P1 LINC03006 CCT6A2P ENSG00000272693 VKORC1L1 TPST1 RABGEF1P1
RPL35P5 ENSG00000289015 ENSG00000289177 GTF2IRD1P1 TMEM248 SBDS LOC105375344 SBDSP1 NSUN5 STX1A METTL27 ELN LIMK1 GTF2IRD2 ENSG00000277072 ENSG00000289346 ENSG00000290833 GTF2IRD2B ENSG00000242073 POM121C TMEM120A YWHAG ZP3 LINC03009 SEMA3C
GRM3 ADAM22 CFAP69 ENSG00000289836 ENSG00000105793 ENSG00000280440 GATAD1 TMBIM7P BET1 PON3 ENSG00000290101 DYNC1I1 SDHAF3 ASNS BRI3 NPTX2 ENSG00000288889 TMEM130 SMURF1 ARPC1A ENSG00000284292 LOC105375421 PDAP1 BUD31 ATP5MF
ATP5MF-PTCD1 ZNF394 ZKSCAN5 ZBED8L ZSCAN25 TRIM4 COPS6 TAF6 CNPY4 AC073842.1 MIR4658 CASTOR3P PMS2P1 ENSG00000272752 ENSG00000290682 ENSG00000184414 ENSG00000289886 FBXO24 MOSPD3 EPO EPHB4 SLC12A9 SLC12A9-AS1 ACHE SERPINE1
ZNHIT1 ENSG00000232445 IFT22 ORAI2 NAPEPLD SLC26A5-AS1 ENSG00000239569 KMT2E RINT1 LINC02577 ENSG00000243193 SLC26A4 DLD NRCAM GPR85 FOXP2 MDFIC CAPZA2 ENSG00000235945 ENSG00000275359 ENSG00000277583 ASZ1 LSM8 IQUB GPR37
POT1 ENSG00000224897 ENSG00000242588 ENSG00000273270 IMP3P2 RNA5SP242 RNA5SP243 CALU CCDC136 IRF5 TNPO3 TPI1P2 UBE2H ENSG00000244036 LINC03008 COPG2 AC234644.2 LOC100133252 AC058791.1 PODXL SLC35B4 ENSG00000273297 AKR1B1 WDR91 NUP205
KLRG2 CLEC2L PARP12 SLC37A3 AC073878.2 LOC392145 AC006974.2 PDIA4 ZNF786 ZNF425 RN7SL521P ZNF212 LOC155060 ZNF746 ZNF467 ZNF862 ACTR3C LRRC61 ENSG00000188707 ZNF775 ABCB8 AC010973.1 CDK5 FASTK TMUB1
DRC11L ABCF2 ABCF2-H2BK1 FABP5P3 LOC124900247 LINC01287 PAXIP1 PAXIP1-DT RNF32-AS1 ENSG00000243479 DNAJB6 LOC105375610 LINC00689 FBXO25 ERICH1 AF067845.5 KBTBD11 KBTBD11-AS1 LINC03021 ENSG00000253853 MIR4659B ENSG00000291048 PRAG1 PPP1R3B ENSG00000248538
MTMR9 AF131216.4 TDH-AS1 FAM167A FDFT1 AC069185.1 CTSB LOC729732 ENSG00000284613 SLC7A2 SH2D4A XPO7 DMTN PIWIL2 ENSG00000254064 SLC39A14 PDLIM2 ENSG00000248235 C8orf58 TNFRSF10B-AS1 TNFRSF10B TNFRSF10D LOXL2 ENTPD4 ENSG00000253390
DOCK5 ENSG00000287185 KCTD9 CDCA2 ENSG00000253100 PPP2R2A CCDC25 FZD3 INTS9 HMBOX1 KIF13B MAK16 TTI2 SNORD13 RNF122 ENSG00000253569 LOC124906685 LOC102723701 PLPBP AC084024.3 LETM2 TACC1 GOLGA7 AP3M2 AC103724.3
THAP1 ENSG00000286837 ENSG00000234713 ASNSP1 ENSG00000289275 PCMTD1 ENSG00000228801 ENSG00000270980 SDCBP ENSG00000226301 RAB2A ENSG00000251396 NKAIN3 ENSG00000285971 GGH ARMC1 AC084082.1 CRH RRS1 RRS1-DT VCPIP1 C8orf44-SGK3 LOC100288001 AC022874.1 C8orf34
C8orf34-AS1 SLCO5A1 SLCO5A1-AS1 PRDM14 NCOA2 LINC03020 TRPA1 TERF1 RDH10 RPL7 RDH10-AS1 STAU2 UBE2W ENSG00000258677 ENSG00000286113 LOC105375903 HNF4G HEY1 MRPS28 TPD52 ZNF704 CHMP4C CA3 CPNE3 DCAF4L2
RIPK2 PARAIL NECAB1 FLJ46284 CIBAR1 CIBAR1-DT TMEM67 GEM TP53INP1 MIR3150BHG MIR3150A MIR3150B CFAP418 CFAP418-AS1 AC016877.3 VPS13B VPS13B-DT PABPC1 ENSG00000253669 ATP6V1C1 AP003550.1 SLC25A32 DCAF13 ENSG00000251003 ENSG00000253582
EMC2 TMEM74 NUDCD1 ENY2 MTCO1P47 LINC01608 MED30 TAF2 AP005717.2 MTBP MRPL13 AC016405.2 DERL1 AC068228.3 SACK1A ENSG00000253258 FAM91A1 ZNF572 MIR1204 ENSG00000229140 EFR3A MIR7848 ENSG00000225259 ST3GAL1 ENSG00000289050
ENSG00000261220 ENSG00000253266 ENSG00000280035 LY6E ENSG00000247317 ENSG00000272172 TOP1MT ENSG00000255050 ENSG00000181135 AC105219.2 ENSG00000204791 MIR6847 SHARPIN MAF1 SCRT1 FBXL6 FOXH1 LRRC24 ZNF251 RPL8 MIR6850 COMMD5 ENSG00000231808 LOC124902108 DMRT2
ENSG00000232104 CDC37L1 CDC37L1-DT JAK2 PLGRKT ERMP1 RANBP6 PTPRD PTPRD-DT LURAP1L ENSG00000237137 SNAPC3 CCDC171 SH3GL2 HAUS6 DENND4C RPS6 ACER2 AL391834.3 ENSG00000231909 CAAP1 SMU1 B4GALT1-AS1 BAG1 TRBV29OR9-2
DCAF12 MYORG SPMIP6 CNTFR SIGMAR1 IL11RA LOC730098 AL162231.2 ENSG00000261215 PHF24 PIGO PIGO-AS1 LOC101926948 CREB3 TLN1 CLTA TRMT10B FRG1HP ENSG00000278077 ENSG00000288225 RNA5SP283 LINC01410 AL512625.3 FRG1JP LOC105379444
PABIR1 TJP2 PTAR1 KLF9 ENSG00000289159 ABHD17B C9orf85 GDA ZFAND5 ENSG00000288865 RORB CARNMT1 VPS13A VPS13A-AS1 GNAQ TLE4 GKAP1 LOC124900638 NAA35 S1PR3 ENSG00000229694 LOC105379829 ENSG00000225511 ENSG00000290644 PRSS47P
CENPP NOL8 EEF1DP2 ZNF484 SUSD3 FAM120A PHF2 PTPDC1 ZNF169 LINC02603 ENSG00000232063 PCAT7 AOPEP AL157936.1 AL161729.1 PRXL2C ENSG00000159712 TMOD1 XPA NANS ERP44 INVS ALDOB ENSG00000270982 RNF20
LINC03094 NIPSNAP3B CT70 FKTN FKTN-AS1 ENSG00000279609 RAD23B HSDL2 ZNF883 ENSG00000291094 SLC31A2 FKBP15 SLC31A1 PRPF4 CDC26 RNF183 ALAD ENSG00000282897 ZNF618 GSN GGTA1 TTLL11 NDUFA8 MORN5 RBM18
MRRF RABGAP1 ENSG00000286718 NEK6 MIR181A2HG ENSG00000236643 NR6A1 PPP6C HSPA5 HSPA5-DT RN7SL30P ZBTB43 LRSAM1 RPL12 STXBP1 TOR2A AL162586.2 CDK9 ST6GALNAC6 ST6GALNAC6-1 EEIG1 MIR199B MIR3154 SLC27A4 ODF2
TBC1D13 SPOUT1 DOLPP1 AL592211.2 CRAT PTPA AL161785.2 ENSG00000226355 AL353803.4 C9orf50 ASB6 PRRX2 PRRX2-AS1 UBE2V1P4 TOR1A C9orf78 USP20 ENSG00000224988 GPR107 ENSG00000289226 QRFP LAMC3 ENSG00000289000 PRRC2B RAPGEF1
TSC1 MIR548AW ABO BRD3 OLFM1 PPP1R26 SOHLH1 NACC2 ENSG00000279813 CR392000.2 CCDC187 GPSM1 DKFZP434A062 DNLZ CARD9 ENSG00000289701 SEC16A C9orf163 EGFL7 AGPAT2 TMEM141 ENSG00000272896 PTGDS ENSG00000284341 LINC02908
